LOXAPINE
Homo sapiens, Probes & Drugs

Targets (56):
- DRD5 (dopamine receptor D5): binding agent; biochemical pActivity 6.61
- OPRM1 (opioid receptor mu 1): biochemical pActivity 4.98
- HTR1D (5-hydroxytryptamine receptor 1D): binding agent
- CHRM4 (cholinergic receptor muscarinic 4): binding agent; biochemical pActivity 5.43
- HTR2B (5-hydroxytryptamine receptor 2B): biochemical pActivity 7.75; cellular pActivity 6.92
- DRD4 (dopamine receptor D4): binding agent, antagonist; biochemical pActivity 8.11; cellular pActivity 8.18
- LMNA (lamin A/C): biochemical pActivity 6.65
- KCNT1 (potassium sodium-activated channel subfamily T member 1): agonist; biochemical pActivity 5.36
- HTR2A (5-hydroxytryptamine receptor 2A): inverse agonist, antagonist; biochemical pActivity 8.1; cellular pActivity 7.74; drug target
- KCNH2 (potassium voltage-gated channel subfamily H member 2): biochemical pActivity 4.97
- KMT2A (lysine methyltransferase 2A): biochemical pActivity 4.85
- HTR1A (5-hydroxytryptamine receptor 1A): binding agent; biochemical pActivity 4.94
- HTR5A (5-hydroxytryptamine receptor 5A): binding agent; biochemical pActivity 5.98
- MEN1 (menin 1): biochemical pActivity 4.85
- DRD3 (dopamine receptor D3): binding agent, antagonist; biochemical pActivity 7.68
- ADRB1 (adrenoceptor beta 1): binding agent
- PMP22 (peripheral myelin protein 22): biochemical pActivity 4.07
- FTL (ferritin light chain): biochemical pActivity 4.6
- ADRA1B (adrenoceptor alpha 1B): biochemical pActivity 7.75
- ADRA1A (adrenoceptor alpha 1A): binding agent; biochemical pActivity 7.02; cellular pActivity 6.74
- KCNK2 (potassium two pore domain channel subfamily K member 2): biochemical pActivity 4.71; cellular pActivity 5.22
- ADRA1D (adrenoceptor alpha 1D): biochemical pActivity 7.75
- CHRM3 (cholinergic receptor muscarinic 3): binding agent; biochemical pActivity 5.85
- HRH2 (histamine receptor H2): binding agent; biochemical pActivity 6.85
- PTPN11 (protein tyrosine phosphatase non-receptor type 11): biochemical pActivity 5.45
- HTR2C (5-hydroxytryptamine receptor 2C): inverse agonist, antagonist; biochemical pActivity 7.9
- ADORA3 (adenosine A3 receptor): biochemical pActivity 4.56
- HRH4 (histamine receptor H4): binding agent; biochemical pActivity 5.4; cellular pActivity 6.0
- CYP2C9 (cytochrome P450 family 2 subfamily C member 9): biochemical pActivity 4.9
- ADRB2 (adrenoceptor beta 2): biochemical pActivity 5.06
- CHRM2 (cholinergic receptor muscarinic 2): binding agent; biochemical pActivity 6.04; cellular pActivity 5.0
- SLC6A3 (solute carrier family 6 member 3): binding agent; biochemical pActivity 4.63
- BLM (BLM RecQ like helicase): biochemical pActivity 7.55
- CYP3A4 (cytochrome P450 family 3 subfamily A member 4): biochemical pActivity 4.6
- ADRA2B (adrenoceptor alpha 2B): binding agent; biochemical pActivity 5.85
- HTR3A (5-hydroxytryptamine receptor 3A): binding agent; biochemical pActivity 6.42
- HTR1B (5-hydroxytryptamine receptor 1B): binding agent
- OPRD1 (opioid receptor delta 1): biochemical pActivity 5.07
- ABCB11 (ATP binding cassette subfamily B member 11): cellular pActivity 4.11
- HRH1 (histamine receptor H1): binding agent, antagonist; biochemical pActivity 8.2
- DRD1 (dopamine receptor D1): antagonist; biochemical pActivity 7.3
- SLC6A4 (solute carrier family 6 member 4): binding agent; biochemical pActivity 5.23
- CYP2D6 (cytochrome P450 family 2 subfamily D member 6 (gene/pseudogene)): biochemical pActivity 4.75
- HTR7 (5-hydroxytryptamine receptor 7): binding agent, antagonist; biochemical pActivity 6.13
- CHRM1 (cholinergic receptor muscarinic 1): binding agent; biochemical pActivity 6.1; cellular pActivity 5.55
- OPRK1 (opioid receptor kappa 1): biochemical pActivity 5.08
- ADRA2A (adrenoceptor alpha 2A): binding agent; biochemical pActivity 5.95
- DRD2 (dopamine receptor D2): antagonist; biochemical pActivity 8.11; cellular pActivity 7.68
- PDE4D (phosphodiesterase 4D): biochemical pActivity 4.92
- SLC6A2 (solute carrier family 6 member 2): binding agent; biochemical pActivity 6.07
- HTR6 (5-hydroxytryptamine receptor 6): binding agent, inverse agonist; biochemical pActivity 7.5
- CHRM5 (cholinergic receptor muscarinic 5): binding agent; biochemical pActivity 6.17
- HTR1E (5-hydroxytryptamine receptor 1E): binding agent
- CYP1A2 (cytochrome P450 family 1 subfamily A member 2): biochemical pActivity 5.0
- ADRA2C (adrenoceptor alpha 2C): binding agent; biochemical pActivity 5.93
- TBXA2R (thromboxane A2 receptor): cellular pActivity 4.73
